PMC7889351-6664453.f1.docx-24-Down Regulated Genes In LIUS-treated Bone Marrow Cells
Homo sapiens, Enrichr library Rummagene signatures

Study: PMC7889351
Set type: gene sets mined from supplementary tables of open-access papers
Resource: https://rummagene.com/

Labelled down (61):
- ALCAM (activated leukocyte cell adhesion molecule)
- APOBEC1 (apolipoprotein B mRNA editing enzyme catalytic subunit 1)
- APOBR (apolipoprotein B receptor)
- APOE (apolipoprotein E)
- ARHGAP25 (Rho GTPase activating protein 25)
- ATF3 (activating transcription factor 3)
- C3AR1 (complement C3a receptor 1)
- C5AR1 (complement C5a receptor 1)
- CASP1 (caspase 1)
- CASP4 (caspase 4)
- CASP5 (caspase 5)
- CCL11 (C-C motif chemokine ligand 11)
- CCL13 (C-C motif chemokine ligand 13)
- CCL2 (C-C motif chemokine ligand 2)
- CCL22 (C-C motif chemokine ligand 22)
- CCL8 (C-C motif chemokine ligand 8)
- CD14 (CD14 molecule)
- CD47 (CD47 molecule)
- CD48 (CD48 molecule)
- CD68 (CD68 molecule)
- CD83 (CD83 molecule)
- CKLF (chemokine like factor)
- DOCK8 (dedicator of cytokinesis 8)
- EBI3 (Epstein-Barr virus induced 3)
- EGR1 (early growth response 1)
- FCER1G (Fc epsilon receptor Ig)
- FOS (Fos proto-oncogene, AP-1 transcription factor subunit)
- GBP1 (guanylate binding protein 1)
- GBP2 (guanylate binding protein 2)
- GBP3 (guanylate binding protein 3)
- HGF (hepatocyte growth factor)
- IL10 (interleukin 10)
- IL10RA (interleukin 10 receptor subunit alpha)
- IL1B (interleukin 1 beta)
- ITGAM (integrin subunit alpha M)
- LMO2 (LIM domain only 2)
- LYL1 (LYL1 basic helix-loop-helix family member)
- MAF (MAF bZIP transcription factor)
- MAFB (MAF bZIP transcription factor B)
- MAP2K7 (mitogen-activated protein kinase kinase 7)
- MSR1 (macrophage scavenger receptor 1)
- NEIL3 (nei like DNA glycosylase 3)
- NOS2 (nitric oxide synthase 2)
- NPR3 (natriuretic peptide receptor 3)
- NR1H3 (nuclear receptor subfamily 1 group H member 3)
- PSMB9 (proteasome 20S subunit beta 9)
- PTPN6 (protein tyrosine phosphatase non-receptor type 6)
- PTPRJ (protein tyrosine phosphatase receptor type J)
- RGS1 (regulator of G protein signaling 1)
- RNF213 (ring finger protein 213)
- RSAD2 (radical S-adenosyl methionine domain containing 2)
- SAMSN1 (SAM domain, SH3 domain and nuclear localization signals 1)
- SFTPC (surfactant protein C)
- SH3BP5 (SH3 domain binding protein 5)
- SLAMF7 (SLAM family member 7)
- SLC16A6 (solute carrier family 16 member 6)
- SYK (spleen associated tyrosine kinase)
- TLR2 (toll like receptor 2)
- TLR7 (toll like receptor 7)
- UCP2 (uncoupling protein 2)
- WAS (WASP actin nucleation promoting factor)
